PIPOX (Homo sapiens): relations recorded in MSigDB transcription factor motif sets

PIPOX has its expression controlled by CEBPD; CUX1; ESRRA; HNF4A; LEF1; MSX1; NF1; NR2F2; PITX2; POU2F1; POU3F1; PRRX2.